Organism: Schizosaccharomyces pombe
Source: PomBase single-locus phenotype annotations

Genes whose perturbation gives this phenotype (7):
- rqh1 (RecQ type DNA helicase Rqh1): rad12-502 (amino_acid_mutation, Not assayed or wild type, cell growth assay) PMID:9566891; rqh1::ura4 (disruption, Not assayed or wild type, cell growth assay) PMID:9566891; rqh1+ (wild_type, Overexpression, cell growth assay) PMID:9566891; 1 more
- rad9 (checkpoint clamp complex protein Rad9): rad9::ura4+ (disruption, Not assayed or wild type, cell growth assay) PMID:9566891
- cdc45 (DNA replication pre-initiation complex subunit Cdc45): cdc45-3A (amino_acid_mutation, Not assayed or wild type, cell growth assay) PMID:34108240; cdc45-3D (amino_acid_mutation, Not assayed or wild type, cell growth assay) PMID:34108240
- cds1 (replication checkpoint kinase cds1): cds1delta (deletion, cell growth assay) PMID:34108240; cds1delta (deletion, cell growth assay) PMID:10567589
- pmt3 (small ubiquitin-like modifier pmt3): pmt3delta (deletion, cell growth assay) PMID:10567589
- cdc2 (cyclin-dependent protein kinase Cdk1/Cdc2): cdc2-3w (amino_acid_mutation, Not assayed or wild type, cell growth assay) PMID:10567589
- rad4 (BRCT domain protein Rad4): rad4-116 (amino_acid_mutation, Not assayed or wild type, cell growth assay) PMID:9268024

Phenotype: loss of viability following cellular response to hydroxyurea
A cell population phenotype in which a smaller than normal proportion of cells in the population remains viable after exposure to hydroxyurea.
Identifier: FYPO:0005704
Synonyms: decreased viability following cellular response to hydroxyurea; loss of cell population viability following cellular response to hydroxyurea; loss of viability following cellular response to HU; loss of viability following HU exposure
Parent terms: is a abnormal phenotype; is a cell population viability
